# MP_INCREASED_SPINAL_CORD_APOPTOSIS

Organism: Mus musculus
Source: MSigDB 2026.2.Mm, Mammalian Phenotype Ontology

increase in the number of cells of the spinal cord undergoing programmed cell death

Members (5):
Zfp106, Lats2, Rnf7, Lig4, Rap1gds1

Exact source: MP:0013182
